ZDHHC4 (Homo sapiens): relations recorded in MSigDB transcription factor motif sets

ZDHHC4 has its expression controlled by FOXO4.